Gene list: regulation of cytosolic calcium ion concentration (GO:0051480)
Species: Caenorhabditis elegans
Database: WormEnrichr library Coexpression Predicted GO Biological Process 2018
Set type: genes predicted for the term from their co-expression with genes already linked to it

Genes (200):
pat-12, tank-1, unc-41, kin-29, rab-3, tom-1, ubc-17, unc-22, unc-82, cdka-1, jnk-1, tbc-16, unc-36, K02F3.2, ccb-1, sma-10, K09E9.4, plc-1, tat-2, gar-1, mgl-3, unc-2, kin-1, tbc-8, eat-6,
kcc-2, ncx-4, unc-77, glc-3, slo-1, camt-1, Y92H12A.2, ist-1, mrp-2, zfh-2, egl-2, ceh-14, pde-3, aat-5, rimb-1, unc-14, tag-180, unc-7, unc-16, avr-15, olrn-1, kcc-1, egl-8, snt-1, mef-2,
unc-10, acy-3, jph-1, unc-89, mrp-1, pde-1, aex-3, twk-8, eat-4, gpa-3, nac-3, snf-3, gar-2, ida-1, gbb-2, pde-6, pgp-10, trp-2, unc-79, unc-49, deb-1, trk-1, kin-36, unc-58, sma-9,
myo-1, lgc-46, R07E3.1, npr-3, rbc-1, tub-2, trak-1, kcnl-2, nca-2, kin-2, egl-21, dkf-2, aldo-1, hda-4, ceh-18, dyc-1, cpna-1, gtl-1, unc-13, scd-2, unc-18, rig-6, ncr-1, dop-1, bug-1,
nlp-14, slo-2, unc-9, nkb-1, unc-53, unc-80, qui-1, gon-1, mec-1, ptl-1, pdfr-1, egl-19, abts-3, dgk-1, nhx-8, unc-31, klu-1, cal-4, lgc-50, gpcp-1, pde-4, cpna-5, madf-9, klu-2, him-4,
catp-7, avr-14, saeg-1, mgl-2, unc-64, unc-17, cccp-1, adt-2, mbl-1, unc-104, nhr-6, frm-3, prdh-1, dlk-1, tax-6, clp-1, egl-10, cfi-1, abt-2, flp-18, gnrr-4, lin-18, B0303.11, frm-1, mca-3,
Y70G10A.3, dop-5, nlg-1, tpa-1, dyn-1, fbl-1, pat-2, grk-2, snt-4, hlh-11, unc-43, gbb-1, gcy-28, feh-1, lgc-39, daf-5, pkc-1, amt-3, lin-14, ace-2, cha-1, unc-103, bar-1, gap-1, lin-2,
twk-39, nkb-3, unc-73, ckr-2, gcy-12, unc-68, tbc-17, clip-1, cca-1, dop-2, vha-5, pck-1, sem-4, F54C9.7, nep-2, gpa-7, cab-1, marc-5, hif-1, rbf-1, egl-15, pept-3, F21D12.3, lgc-56, tmc-1
